Sphyrna tiburo vespertina: curated Gene Ontology annotations
Source: UniProt-GOA
Evidence codes: ISS sequence or structural similarity

mitochondrial inner membrane (cellular component, GO:0005743)
- mt-cyb (Cytochrome b): located in, ISS
